Organism: Homo sapiens
Source: Harmonizome dataset Achilles Cell Line Gene Essentiality Profiles
Set type: cell line
Association: gene-cell line associations by sensitivity of cell line to gene knockdown
Measurement: relative cell proliferation

Increased fitness (247):
IDI1, GPSM1, ZNF362, GIMAP4, MGAT1, PRG3, EPC1, GPAT4, UBE2A, RHOT1, OR3A3, H2AB2, UBA52, PTDSS2, SP7, BLOC1S1, LYAR, POLN, RAX, LILRB1, GABRQ, CCDC146, CTNNB1, UBAP2, CLASP1,
LANCL2, CNOT4, FXR2, STRN, BLOC1S1-RDH5, REG1B, FOXD1, RAB11A, USP34, ID4, BRAF, FBLN1, UGT2B15, MMD2, SV2B, SNAPC3, NDST1, DYNLT3, IDE, STK32A, MTRR, AGTRAP, ARHGAP29, IRF2BPL, ADAMDEC1,
GSC, TM9SF2, SLA2, JDP2, NCOA4, SRSF4, SRGAP3, LRSAM1, TAS2R20, CLEC4D, DDIT4, ADCK5, GPR27, TRPV6, SEC23A, ZNF148, RBPJ, PHACTR1, PHF11, PI4KAP1, IP6K3, HACL1, RRAGB, GVINP1, ANKRD49,
MEN1, LANCL1, SLC39A5, ARPC2, ZNF230, ZNF195, FGFR1, PSIP1, COPE, GAD2, NTRK1, HS6ST3, NHLH2, MAP4K2, KLK15, APOBEC3H, AGBL3, PDCD1, NQO2, CABP1, MBNL1, HSPA8, SRP9, SULT1A1, UBQLNL,
TMPRSS11B, FBXO17, P2RY6, TSG101, NGF, RAD52, SULF1, C8A, HNRNPA1L2, SSTR2, ARAP3, MED4, TNFSF15, H4C13, KRT73, PYROXD1, EFCAB3, SSX2B, EN2, EXOSC1, DUSP18, SSX3, PRSS12, ADH1A, BMP2K,
OSR1, IFNGR1, ATP5PB, METAP1, ZNF81, ARHGAP39, PRCP, BCAR3, PSMD5, ULK2, ADAMTS9, VAMP7, CNNM1, F11R, OR4K17, IL25, ITGAV, WT1, RAB17, ADAM29, BAZ1B, OR5AU1, HLA-C, BMP6, PI4KB,
OR10A2, MAPRE2, KLF15, HOXD13, YAP1, OR10J1, MOGAT1, ATXN10, ITGA7, HSPA1A, CCR10, TMEM209, SERPINB5, SLC34A3, PDE3A, HHAT, HERC1, NONO, MCTP2, RAB11FIP5, PPFIA2, IMMP1L, MAD2L1, UBQLN1, CD47,
CCL26, TBC1D25, CIB4, TRAT1, TTC23, SLC35E2B, SSX7, LRP11, TUBD1, NR5A1, NRG1, CTDNEP1, UTRN, FANCD2, SLC4A8, PHLPP1, TXNDC15, SLC15A2, PPFIBP1, HNRNPA2B1, PXK, RASA1, ZWILCH, FCGR1A, SLC4A1,
MFSD11, PTPRCAP, HTR6, PKMYT1, POLRMT, ALDH1A1, SMAD9, GPR119, DEFB1, KRT18, INHBA, MARF1, FURIN, GOLGA4, BCL2L11, OR52L1, ALKBH7, NUDT7, FGF21, SNTB1, RAP1B, RAB21, CDC34, RBP4, CD209,
ZNF79, PRDM10, DHX15, PRCC, RBM15, OCRL, MCM2, NAE1, GPR146, HMGXB4, MDH1, ARID3A, ABHD16B, PEX3, ARID1A, KCNV1, MPL, WARS1, SCUBE3, RPS4X, RAPGEFL1, PLIN3

Decreased fitness (245):
DHX16, IDH1, HTR2B, NSRP1, AKR1D1, HDAC7, SGIP1, ALS2CL, ATP6V1E2, NME3, S100A3, OLFM1, SPI1, TRIP11, EBP, ADAMTS6, NAT8B, ADAM22, AMDHD1, HPS6, HLA-DPA1, GRINA, PAICS, TRIM24, UGT2B28,
ILF3, PLXNA3, SIN3A, GABBR2, DLST, NMRAL1, TMED10, FREM1, PIM1, USP1, GABRB2, RBMS1, ST3GAL3, CNGA1, GMPR, IFNA8, B4GALT2, CNNM4, PRDM7, CSF2RA, ATP2C2, RAB28, ANP32B, DDX5, SRSF8,
IGF1R, ERCC8, SPR, OR3A2, SPTLC1, OIT3, B3GAT2, KDM4A, FOXR1, CBFA2T3, SBK1, EFNA2, OR6B3, ZC3HC1, C1QBP, PAWR, PTPN11, HBD, ZNF555, PKHD1, MEX3B, LIMD1, AATF, ERBB2, RBKS,
NCOR1, DHX38, RASL10B, HLA-DMB, CSF1, SFXN1, AMELX, NRL, EMX2, MID1, ANXA8, SARS1, PLXND1, GPR83, MGAT4C, ADAM12, FKBP9, CPE, IMPDH2, HRH2, ADCY7, TFCP2L1, DNAI7, IL1RAP, TPCN2,
SHPRH, MYBBP1A, BRIP1, IL17A, SGPL1, ZMIZ1, CRYBB2, DHX58, THRA, AOC2, RNF145, DLL3, SENP8, NOS2, AKIP1, TWNK, RFX2, DNAJC16, DHH, SHLD2, SLC39A13, PRDM11, HOMEZ, TP53RK, HSD17B11,
SLC7A1, EFHD1, ANAPC2, CYP2A6, ADAT3, COPS5, VN1R5, SORCS2, OSTM1, CKLF-CMTM1, LMO7, NT5C2, SPINK2, POU2AF1, LSM1, PRSS30P, RANBP1, PPIL4, PPIE, DDX52, PPP4R1, TXNDC5, ACP6, INTS12, CHN2,
SYNRG, LYN, HAND2, IKZF4, BNC2, EOMES, SUZ12, THBS3, SIAE, AKT2, MIB1, CCR8, SEMA6A, ALG13, TRIM62, TBC1D8, MED17, TIRAP, RYR2, SENP3-EIF4A1, TLR6, SGO1, MIF, TUSC2, DNM1P46,
BCORL1, RHOA, BRWD1, RAB11FIP3, IL13, TPO, PCDHA10, ZNF257, NOP16, ADAMTSL4, KDM3B, ZNF569, PROC, ATP5F1C, H1-7, PLXNB2, ADI1, DEPP1, KRTAP5-2, LTB4R, F2RL1, CPM, POC1B-GALNT4, EPB41, MTFMT,
GAP43, DGKQ, CHI3L1, ENAH, NXF3, ZNF485, ACTL6A, KYNU, RAB3A, ZNF253, KCTD7, STAT5B, CAMKV, LDLRAP1, GRM5, ZNF493, OXCT1, DGCR2, ACOT4, COX6B2, RYK, ACOX1, WFDC5, S100A13, CAMK1D,
PRPH2, NDUFB3, SMG6, ZNF83, POU4F3, SULT1C2, RMC1, GALR2, SMARCC1, NIT1, OSGEP, IRX3, HOXA6, FBXO3, MED1, APOC3, CELA1, TECTA, DSG1, GOT2

Gene set: F36P
A immortal human bone marrow-derived cell line cell that has the characteristics: GM-CSF- or IL-3-dependent cell line. Differentiate to erythoid cells with erythropoietin. (Cell Line Ontology, CLO_0051549)
